# response to interferon-alpha (GO:0035455)

Organism: Mus musculus
Source: miEAA, GO Annotations indirect mature

microRNAs (20):
- mmu-miR-30e-5p
- mmu-miR-181a-5p
- mmu-miR-34b-5p
- mmu-miR-5128
- mmu-miR-206-3p
- mmu-miR-194-5p
- mmu-miR-329-3p
- mmu-miR-466f-3p
- mmu-miR-362-5p
- mmu-miR-466o-3p
- mmu-miR-205-5p
- mmu-miR-3108-5p
- mmu-miR-1897-3p
- mmu-miR-149-5p
- mmu-miR-1a-3p
- mmu-miR-466m-3p
- mmu-miR-455-3p
- mmu-miR-362-3p
- mmu-miR-466i-3p
- mmu-miR-712-5p
